ligand-gated calcium channel activity
Mus musculus, miEAA, miRPathDB GO Molecular function mature

microRNAs (1):
- mmu-miR-16-5p
